GW770220A
Homo sapiens, DSigDB

Evidence: kinase inhibitor profiling, GSK panel

Targets (5):
- ABL1 (ABL proto-oncogene 1, non-receptor tyrosine kinase): 10.03% of control activity at 1uM; 9.83% of control activity at 1uM; 14.61% of control activity at 1uM
- AURKA (aurora kinase A): 10.25% of control activity at 1uM
- AURKC (aurora kinase C): 6.97% of control activity at 1uM
- CSF1R (colony stimulating factor 1 receptor): 6.06% of control activity at 1uM
- KIT (KIT proto-oncogene, receptor tyrosine kinase): 11.96% of control activity at 1uM
